Curated Gene Ontology annotations of one organism
Evidence codes: ISS sequence or structural similarity

cytosol (cellular component, GO:0005829)
- GLUL (Glutamine synthetase): located in, ISS

mitochondrion (cellular component, GO:0005739)
- GLUL: located in, ISS

plasma membrane (cellular component, GO:0005886)
- GLUL: located in, ISS

intracellular ammonium homeostasis (biological process, GO:0097275)
- GLUL: involved in, ISS

positive regulation of erythrocyte differentiation (biological process, GO:0045648)
- GLUL: involved in, ISS

protein palmitoylation (biological process, GO:0018345)
- GLUL: involved in, ISS

regulation of endothelial cell migration (biological process, GO:0010594)
- GLUL: involved in, ISS

regulation of sprouting angiogenesis (biological process, GO:1903670)
- GLUL: involved in, ISS

glutamine synthetase activity (molecular function, GO:0004356)
- GLUL: enables, ISS

protein-cysteine S-palmitoyltransferase activity (molecular function, GO:0019706)
- GLUL: enables, ISS

Organism: Acomys cahirinus
